# nuclear lumen

Organism: Homo sapiens
Source: Harmonizome dataset GO Cellular Component Annotations 2025
Set type: cellular component
Association: gene-cellular component associations from curated gene annotations
Measurement: association by literature curation

The volume enclosed by the nuclear inner membrane. (Gene Ontology, GO_0031981)

Genes (815):
DDX50, DNAJC2, GPRC5A, RPS10, SPTY2D1, ZNF432, ZNF175, MAGED2, NIFK, EXOSC5, CDKN2A, SCAF11, RGCC, RPL23A, CDPF1, GTPBP4, UTP3, DIAPH2, FAM32A, XPO1, SUV39H1, PML, FANCD2, ZNF593, SNAPC5,
SLBP, MBIP, RPS2, CDKN2AIP, DHX9, DDX27, CEBPA, RPS25, C1D, WDFY1, NUSAP1, CDK5RAP3, JMJD6, PTPN6, FGF18, PPM1E, RBMX2, XRCC5, CDK8, UCHL5, KIF18B, USP36, CDCA7L, PINX1, ETV4,
EDF1, MED27, CERKL, CENPP, NKRF, PDHA1, NIP7, RBM15B, IFI35, SCN5A, CDCA8, INO80E, H1-10, CNKSR3, PNMA1, NLRP2B, TMEM179B, EWSR1, WDR43, AK6, CYB561A3, CD1E, DDX47, SETD7, RBM19,
COG7, CHD1, CAPN3, ARID5A, RPL23, NUP153, MACROH2A1, CBY1, ACTR6, RPAP2, TSPYL1, RPP38, RSL24D1, TRA2A, NLRP5, SDHA, DEDD, GCFC2, INKA2, SRPK2, PA2G4, NRIP1, RBM28, ZCCHC9, CCDC86,
NMD3, SAP30L, RBM7, CASP1, TSG101, ACSL5, KIF20B, RBMY1E, POLR1G, PHLDA1, POU2F3, SYNE2, CIPC, TENT4A, RPL4, ERGIC2, UBLCP1, NOC2L, ZFX, BYSL, NOL8, IER5, ZFY, PARP1, FRG1,
SDAD1, KRI1, BLM, OARD1, CDC14A, PYM1, PPID, ARL2, TP53, RPS14, MIF4GD, SRP19, DNAJC21, LRWD1, CHD7, PAX9, UTP4, WDR74, CLN6, PKMYT1, ILF2, ARTN, BOP1, RPS7, ZFP91,
NACC2, SPATS2L, PIMREG, DNAJC5, RPL36, PRDM1, LDB2, RRP1B, KLF6, RNF20, EXOSC4, RRP9, UTP11, METTL1, HJURP, GABRG3, RXRB, COIL, RDM1, NAA10, MAPKBP1, IFI16, DNMBP, PUM3, ILF3,
RASL11A, RPL7, ZFP69B, NOP56, TWIST2, UBTF, EIF3A, EXOSC8, DIMT1, NSD2, EN2, ZNF367, RPL11, GOLGA3, RAB33B, GNL2, RIOX1, TUT1, HSD3B1, IPPK, CPT2, HNRNPR, MYO10, ARL14EP, ETV6,
THAP2, CTCF, MRPL13, LAS1L, MCIDAS, UTP25, AKAP11, BAZ1A, LLPH, UPF3A, GET4, NVL, FCF1, BATF3, MLIP, RBIS, DDX23, TAF1C, GNL3L, IDH3G, KAT5, TXN2, H1-8, RPP14, CHD3,
NAT10, NUB1, PRDM5, GTF2H5, ZBTB14, NOC4L, NOP2, ATXN1L, LONP1, EID3, SIRT1, ALPK3, NFX1, CCDC137, AOPEP, CPNE3, PLSCR1, NOL3, RETREG1, CMPK1, PIDD1, NOAZFP, UTP15, SNAPC3, CHRNA3,
CD180, TAF1D, TERT, RBM4, SAPCD2, SETX, ARFIP2, RRP7A, NCAPG, PSIP1, RBMY1D, NOL9, DTL, ORC4, ZNF16, PIN4, PYDC2, BAZ2A, PLK4, DDX55, ABL1, LARP4B, FMN2, MAK16, NGDN,
UBA2, GNAI1, NPM2, MYC, TUT4, INTS4, THUMPD3, ZPR1, SF3B1, MTX2, N4BP1, NOP58, BRWD1, MKS1, HAUS7, KAT7, PPP1R12A, GRWD1, PDK3, TAOK2, ARL4A, RELT, IKBIP, USP17L24, TRIM27,
ZBED6, CDC6, EPC1, DNAAF5, XRCC6, TAF1, NOL11, WASHC2C, SMG6, MOB2, FMR1, SMARCE1, PANO1, SFR1, CASP2, RMP64, NOL12, EMX1, CEP85, PBRM1, ATP8B2, RPS27A, FBXL22, PTPRJ, IFT88,
RAD51, RNF213, RUNX3, TAF13, MKI67, RPL13A, HOMEZ, CHRM2, FBXW7, EXOSC1, NOVA1, NOL6, MPHOSPH10, POP7, NF2, DDX24, HMGB2, TMA16, ZMYND8, RPS19, KATNBL1, NUFIP1, ABT1, GEMIN2, PPM1B,
XPC, CHP2, KRR1, PM20D1, EIF4A3, AGPAT5, RRP8, GEMIN4, ZNF346, POLR2A, ATM, HIRIP3, CKAP2, PYDC1, CCNT1, MORF4L2, SENP3, KIAA0319L, MDM2, XPO6, IMP4, SIRT7, AEN, DDX5, CCNO,
SLC30A5, MPHOSPH6, BEND3, FAM193B, DDB1, DDX11, LDOC1, CASK, RNF138, SNAPC1, DNTTIP2, FLNA, NANOG, RBMY1F, WDR12, EXOSC3, TAF5, METTL5, VRK1, CKAP5, NUDT16, TENT4B, SPG11, ZNF300, C6orf89,
ZCCHC4, IGF1R, PRKRIP1, DDX53, STAT1, CIAPIN1, ZNF207, SRP54, SPIDR, ATF3, RBM34, PTH1R, ZZZ3, MYG1, P3H4, SMARCA5, FBLL1, SURF2, SNX15, NWD1, MCM10, L3MBTL3, STON2, EBNA1BP2, WDR75,
PDCD11, PAK1IP1, EXOSC9, SELENBP1, SIRT2, ABCC4, HEATR1, INO80B, WEE1, PAFAH1B2, TERF2IP, HDHD3, BAZ1B, BCL6, MRPS31, NEK11, PIK3CB, GPRC5B, KDM7A, KAT6A, EEF1E1, ITGB4, RPS9, TCEA1, DDX56,
DSN1, EXOSC2, KCNN4, WDR46, GLI2, METTL18, UTP14A, ZNF202, PCDH1, MRPS15, PNKP, ABHD14B, NSUN5, AK8, EXOSC7, RPL18, NAA50, EXOSC6, RCL1, AIRIM, RNF169, POLN, RARA, ZCCHC8, TCOF1,
GPER1, RPF1, RPL26, RGS12, POP5, EMG1, NOC3L, ANP32B, ELP3, OSBP, MNDA, SF3B3, ZNF506, BMAL2, AXIN1, RRP36, TOP2B, HOXD9, MARS1, GON7, SP100, PLEKHM1, DCAF13, UTP6, MACROD2,
DDX28, TTC3, UTP14C, PARP3, NIN, BCKDHB, REXO5, TOP2A, BNC1, SPC24, HINFP, ERCC6, ALKBH2, UTP20, DUX4, MNX1, DFFB, ZNF622, HNRNPU, LYAR, UTP18, LIAT1, BMS1, TULP3, NCAPD2,
CRADD, RELA, EEF1A1, SNRNP35, BNIP2, ZC3H14, AKAP8, PTBP1, TRIM68, LSM6, DNAJB9, ZBTB33, RAN, SMARCA4, BUD23, DOCK4, DHX37, FILIP1, YY1AP1, FXR1, CCNY, HAP1, NLRP1, ELL3, DNTTIP1,
INSR, RAD17, E2F5, TAF1B, PNO1, RPS6KA3, RRS1, WDR3, RPS6KA6, POMT2, NOL7, TRAIP, RPS3A, PPP1CC, NPM1, SPO11, FIGNL1, FBL, SPPL2A, ZNF354A, KIF2A, SIRT6, HSD3B2, DDRGK1, KMT5B,
SLC29A2, RPS6, CBX5, POLR1E, MTUS1, UPF3B, ANG, FEN1, ACADVL, PPM1D, EXOSC10, COX7A2L, LCA5, BRIX1, ERI1, GJB4, SURF6, GLE1, HDAC8, METTL22, TRMT10A, DIS3, SUMO1, URB2, C2CD4A,
ZNF641, PARP2, PHF8, TERF1, RBBP5, WDR55, ATXN1, NOP53, NOP9, RRP12, CCND2, MRPS9, ANAPC11, SERPINB13, RPL3, RPS13, S100A13, SDCBP2, RPL19, PHF2, TFIP11, REXO4, RPS19BP1, LIN28A, GZF1,
PRMT6, UBE2T, HMGA2, TAF15, MCM7, SMUG1, POLA1, GLI3, SPTBN1, SCD, UBXN8, RPS3, MDFIC, GNL3, DEK, ADAD1, PARN, RPL27, MCRS1, REXO2, MXI1, DYNC2I2, URB1, L3MBTL1, DDX18,
VMP1, SNU13, KLLN, NLE1, USP14, STAG3, AATF, SBDS, CEMIP2, LETMD1, NOM1, TSR1, NOLC1, FYTTD1, ABTB1, CAMKMT, TP53TG5, SRSF5, ADAR, STK24, SRSF9, RBM10, ISG20, NOP14, E2F8,
OASL, WRN, ATF6B, VCX3A, RPF2, NRDE2, RPL7A, DGKQ, HABP4, PODXL, GNAI3, ADAD2, ADARB2, DEDD2, HTD2, DNAAF2, PYCARD, MYBBP1A, SUZ12, CDC14C, VCX3B, SMARCB1, RARS1, NUCKS1, PES1,
VCX, RORA, UXT, XRN2, DDX54, SPNS1, PELP1, APEX1, XRCC1, ABCB8, MDN1, CUTC, PIH1D1, NOX4, RIOX2, ZNF554, PRKDC, PYHIN1, GPATCH4, COX10, MPHOSPH8, MRPS27, STAG2, TOP1, NSUN2,
MYCN, SIX1, CDK4, PARP10, PWP1, H1-5, TSPYL2, BIRC5, FIRRM, JUN, TBL3, GORAB, FBXO25, SHLD3, DKC1, CSTB, RBPJ, TMEM65, PECAM1, MRPL40, ENDOV, POLGARF, KLHL7, MCM3, SYNE1,
MAD2L1BP, ZNF692, RPL35, MBD4, RCAN2, VPS51, NPM3, UTP23, DHX33, LIN28B, RRN3, ZNF397, RAB8A, RABGEF1, TBCA, RPL5, ADARB1, RPL34, ARFGEF1, WDFY3, TCIM, XNDC1N, RBL2, MRTO4, PLK3,
DCTN3, TXK, MYO1E, TTF1, SHQ1, FOXI1, FTSJ3, ZNF655, MAP1S, SUB1, RBMY1B, NRXN1, MYSM1, MRM2, ATXN3, DYNLT4, NOP16, SDHAF2, ZFC3H1, ZEB2, WDR82, PHF6, MEAF6, RSL1D1, ZNF771,
GTF3C1, SETMAR, CENPH, RPS11, PDHA2, WASHC2A, TNPO1, GET3, ZNF146, ZCCHC7, FBXO11, NOL10, HRNR, APTX, MEAK7

Link: http://amigo.geneontology.org/amigo/term/GO:0031981
